Organism: Homo sapiens
Source: Harmonizome dataset HuGE Navigator Gene-Phenotype Associations
Set type: phenotype
Association: gene-phenotype associations by automated GWAS curation
Measurement: genetic association by text-mining

Genes (13):
PIK3CA, SSTR5, CDKN1B, HMOX1, KIF16B, TNF, MEN1, IL6, IL1B, NFKB1, IL2, DAD1, IL12A

Set: Neuroendocrine Tumors
